Organism: Homo sapiens
Source: Harmonizome dataset Reactome Pathways 2024
Set type: pathway
Association: protein-pathway associations from curated pathways
Measurement: association by literature curation

Genes (12):
CUBN, CYP24A1, CYP27B1, CYP2R1, GC, LDLRAP1, LGMN, LRP2, PIAS4, SUMO2, UBE2I, VDR

Gene set: Vitamin D (calciferol) metabolism
Link: https://reactome.org/PathwayBrowser/#/R-HSA-196791
